Organism: Homo sapiens
Source: miEAA, NPInter mature

microRNAs (35):
- hsa-miR-219a-5p
- hsa-miR-136-3p
- hsa-miR-33b-3p
- hsa-miR-3529-5p
- hsa-miR-30e-3p
- hsa-miR-30b-3p
- hsa-miR-33a-3p
- hsa-miR-323a-3p
- hsa-miR-92b-3p
- hsa-miR-6835-3p
- hsa-miR-520d-5p
- hsa-miR-379-3p
- hsa-miR-27b-3p
- hsa-miR-103a-2-5p
- hsa-miR-154-3p
- hsa-miR-488-3p
- hsa-miR-4782-5p
- hsa-miR-129-5p
- hsa-miR-186-3p
- hsa-miR-151a-3p
- hsa-miR-6766-3p
- hsa-miR-25-3p
- hsa-miR-4782-3p
- hsa-miR-217-5p
- hsa-miR-219a-1-3p
- hsa-miR-218-1-3p
- hsa-miR-363-5p
- hsa-miR-382-5p
- hsa-miR-455-3p
- hsa-miR-29b-2-5p
- hsa-miR-670-3p
- hsa-miR-299-3p
- hsa-miR-367-3p
- hsa-miR-30d-3p
- hsa-miR-92a-1-5p

microRNA set: LAMTOR3
